Lnc34a (MIR34A host gene)
Homo sapiens, LncTarD

Negatively regulated targets (1):
- MIR34A (microRNA 34a): Colon cancer, epigenetic regulation, cell proliferation(+); PMID 27077950; Hepatocellular carcinoma, histone modification, cell migration(+);cell invasion(+);cell metastasis(+); PMID 31349837
